# PA-1

Organism: Homo sapiens
Source: Harmonizome dataset Sanger Dependency Map Cancer Cell Line Proteomics
Set type: cell line
Association: gene-cell line associations by differential expression of genes across cell lines
Measurement: protein expression by mass spectrometry

cell line derived from Ovarian Carcinoma Metastasis (Cell Model Passports, SIDM01140)

Higher abundance (100):
EPB41L2, JAG1, LOX, ADPGK, URB2, ANOS1, LOC105373349, TAF9B, GINS2, EVL, OAS3, ZMYND11, TPM1, FILIP1L, DUS3L, HNRNPC, STX12, ANKMY2, TLN2, MYH10, SLC34A2, F2, PGRMC2, CACNA2D1, ANKHD1,
MYH1, RCN2, ATPAF2, SDK2, SLC25A13, FZD7, ROBO1, MYL1, SMIM8, NFKB2, EXOSC3, MYL6B, AGL, CHAMP1, MYL4, FERMT2, DAG1, TOR1AIP1, ALDH6A1, PLD3, PDK1, RNF185, PTPRG, CASP7, MYL11,
COL5A2, SORBS2, ROR2, PTK7, COL13A1, SERPINB9, TPM2, ADD1, GLIPR2, USP16, CREG1, CKM, PSMD10, KNG1, PBXIP1, TRIP11, YRDC, ABCB7, TJP1, SLC16A1, P4HA1, MINPP1, STX18, CGNL1, LOC105369971,
AASS, SRCAP, COL18A1, ITGA1, C1orf198, ACADSB, RABGGTA, HYOU1, MYCBP2, NDC80, SACM1L, GPX7, ARSB, GXYLT1, YES1, COL5A1, BSG, TMEM41B, ANKRD17, PRTG, TRIM4, ERP44, C19orf25, COLEC12, NPTN

Lower abundance (95):
- ACAT2 (acetyl-CoA acetyltransferase 2)
- ACTR6 (actin related protein 6)
- ANKFY1 (ankyrin repeat and FYVE domain containing 1)
- ARK2N (arkadia (RNF111) N-terminal like PKA signaling regulator 2N)
- BDH1 (3-hydroxybutyrate dehydrogenase 1)
- BUB1B (BUB1 mitotic checkpoint serine/threonine kinase B)
- C9orf78 (chromosome 9 open reading frame 78)
- CACUL1 (CDK2 associated cullin domain 1)
- CHMP4A (charged multivesicular body protein 4A)
- CHRAC1 (chromatin accessibility complex subunit 1)
- COQ5 (coenzyme Q5, methyltransferase)
- CWF19L2 (CWF19 like cell cycle control factor 2)
- CYFIP1 (cytoplasmic FMR1 interacting protein 1)
- DTYMK (deoxythymidylate kinase)
- EFHD2 (EF-hand domain family member D2)
- EIF1 (eukaryotic translation initiation factor 1)
- EIF3M (eukaryotic translation initiation factor 3 subunit M)
- EXOSC5 (exosome component 5)
- FBXO30 (F-box protein 30)
- GFPT2 (glutamine--fructose-6-phosphate transaminase 2)
- GINS4 (GINS complex subunit 4)
- GPRIN1 (G protein regulated inducer of neurite outgrowth 1)
- GPX1 (glutathione peroxidase 1)
- GTF2A1 (general transcription factor IIA subunit 1)
- GTF2E2 (general transcription factor IIE subunit 2)
- HAT1 (histone acetyltransferase 1)
- HBS1L (HBS1 like translational GTPase)
- HPCAL1 (hippocalcin like 1)
- IFIT3 (interferon induced protein with tetratricopeptide repeats 3)
- IGBP1 (immunoglobulin binding protein 1)
- IMPACT (impact RWD domain protein)
- KCNH1 (potassium voltage-gated channel subfamily H member 1)
- LLPH (LLP homolog, long-term synaptic facilitation factor)
- MAPK15 (mitogen-activated protein kinase 15)
- MAPRE3 (microtubule associated protein RP/EB family member 3)
- MBNL1 (muscleblind like splicing regulator 1)
- MLKL (mixed lineage kinase domain like pseudokinase)
- MTAP (methylthioadenosine phosphorylase)
- MTFP1 (mitochondrial fission process 1)
- MTFR2 (mitochondrial fission regulator 2)
- MYH9 (myosin heavy chain 9)
- NACA2 (nascent polypeptide associated complex subunit alpha 2)
- NAV1 (neuron navigator 1)
- NDUFA12 (NADH:ubiquinone oxidoreductase subunit A12)
- NINJ2 (ninjurin 2)
- NME2 (NME/NM23 nucleoside diphosphate kinase 2)
- NMI (N-myc and STAT interactor)
- NOL8 (nucleolar protein 8)
- OSGEP (O-sialoglycoprotein endopeptidase)
- PAK1IP1 (PAK1 interacting protein 1)
- PCF11 (PCF11 cleavage and polyadenylation factor subunit)
- PDE4DIP (phosphodiesterase 4D interacting protein)
- PI4K2B (phosphatidylinositol 4-kinase type 2 beta)
- PIK3R4 (phosphoinositide-3-kinase regulatory subunit 4)
- PIP5K1C (phosphatidylinositol-4-phosphate 5-kinase type 1 gamma)
- PREX1 (phosphatidylinositol-3,4,5-trisphosphate dependent Rac exchange factor 1)
- RABGEF1 (RAB guanine nucleotide exchange factor 1)
- RANBP9 (RAN binding protein 9)
- RBM33 (RNA binding motif protein 33)
- RCOR2 (REST corepressor 2)
- RDH13 (retinol dehydrogenase 13)
- RFC3 (replication factor C subunit 3)
- RNPC3 (RNA binding region (RNP1, RRM) containing 3)
- RWDD4 (RWD domain containing 4)
- SAP30 (Sin3A associated protein 30)
- SDC4 (syndecan 4)
- SLC29A1 (solute carrier family 29 member 1 (Augustine blood group))
- SLC9A6 (solute carrier family 9 member A6)
- SNTB1 (syntrophin beta 1)
- SPC24 (SPC24 component of NDC80 kinetochore complex)
- TAOK1 (TAO kinase 1)
- TAP2 (transporter 2, ATP binding cassette subfamily B member)
- THOC5 (THO complex subunit 5)
- TMEM132A (transmembrane protein 132A)
- TP53RK (TP53 regulating kinase)
- TRMT6 (tRNA methyltransferase 6 non-catalytic subunit)
- TSPAN13 (tetraspanin 13)
- TUBA4A (tubulin alpha 4a)
- TXNDC9 (thioredoxin domain containing 9)
- UBE2A (ubiquitin conjugating enzyme E2 A)
- UBE2Z (ubiquitin conjugating enzyme E2 Z)
- UBQLN2 (ubiquilin 2)
- UGT1A6 (UDP glucuronosyltransferase family 1 member A6)
- USP13 (ubiquitin specific peptidase 13)
- USP19 (ubiquitin specific peptidase 19)
- USP33 (ubiquitin specific peptidase 33)
- USP36 (ubiquitin specific peptidase 36)
- USP7 (ubiquitin specific peptidase 7)
- USP9X (ubiquitin specific peptidase 9 X-linked)
- VAC14 (VAC14 component of PIKFYVE complex)
- VIP (vasoactive intestinal peptide)
- WDHD1 (WD repeat and HMG-box DNA binding protein 1)
- XPOT (exportin for tRNA)
- ZFP91 (ZFP91 zinc finger protein, atypical E3 ubiquitin ligase)
- ZNF598 (zinc finger protein 598, E3 ubiquitin ligase)

Link: https://cellmodelpassports.sanger.ac.uk/passports/SIDM01140
